Gene list: Formin, FH3 domain
Species: Homo sapiens
Database: Harmonizome dataset InterPro Predicted Protein Domain Annotations
Link: https://www.ebi.ac.uk/interpro/entry/IPR010472
Set type: protein domain
Association: protein-protein domain associations by sequence similarity to domain signatures
Measurement: association by computational motif search

Genes (9):
- FMNL1 (formin like 1)
- INF2 (inverted formin 2)
- FMNL3 (formin like 3)
- DIAPH2 (diaphanous related formin 2)
- DIAPH1 (diaphanous related formin 1)
- DAAM2 (dishevelled associated activator of morphogenesis 2)
- DAAM1 (dishevelled associated activator of morphogenesis 1)
- DIAPH3 (diaphanous related formin 3)
- FMNL2 (formin like 2)
